# calcium channel inhibitor activity

Organism: Homo sapiens
Source: Gene Ontology annotations
Aspect: molecular function
Evidence codes: IBA biological aspect of ancestor; IDA direct assay; IEA electronic annotation; IPI physical interaction; ISS sequence or structural similarity; NAS non-traceable author statement

Binds to and stops, prevents, or reduces the activity of a calcium channel.

Genes annotated directly (14):
- AMBP (alpha-1-microglobulin/bikunin precursor): enables, NAS PMID:12817471
- CALM1 (calmodulin 1): enables, IDA PMID:26969752
- CALM2 (calmodulin 2): enables, IDA PMID:26969752
- FKBP1B (FKBP prolyl isomerase 1B): enables, IDA (has input RYR2; part of negative regulation of release of sequestered calcium ion into cytosol) PMID:12443530; IDA (occurs in regular ventricular cardiac myocyte; has input RYR2) PMID:20431056
- GSTM2 (glutathione S-transferase mu 2): enables, IDA (part of regulation of cardiac muscle contraction by regulation of the release of sequestered calcium ion; has input RYR2) PMID:22406107
- ITPR1 (inositol 1,4,5-trisphosphate receptor type 1): enables, IDA (has input ITPR1) PMID:16793548
- MCUB (mitochondrial calcium uniporter dominant negative subunit beta): enables, IDA (has input MCU) PMID:31533452; ISS; IBA
- MICU1 (mitochondrial calcium uptake 1): enables, IDA (has input MCU; part of cellular response to calcium ion starvation) PMID:32494073; IDA (has input MCU; part of cellular response to calcium ion starvation) PMID:37036971; IDA (has input MCU; part of cellular response to calcium ion starvation) PMID:37126688
- PACSIN3 (protein kinase C and casein kinase substrate in neurons 3): enables, ISS; IEA
- PHPT1 (phosphohistidine phosphatase 1): enables, IDA PMID:18796614
- SLC30A1 (solute carrier family 30 member 1): enables, ISS; IBA; IEA
- STX1A (syntaxin 1A): enables, IEA
- TNNI3 (troponin I3, cardiac type): enables, IPI with PKD2 PMID:12809519
- YWHAE (tyrosine 3-monooxygenase/tryptophan 5-monooxygenase activation protein epsilon): enables, IDA (has input ATP2B1; part of negative regulation of calcium ion export across plasma membrane; has input ATP2B3; part of negative regulation of calcium ion export across plasma membrane) PMID:18029012

Complexes and other annotated entities (1):
- GABA-B receptor complex: enables, IDA PMID:987231

Identifier: GO:0019855
Parent terms: is a calcium channel regulator activity; is a ion channel inhibitor activity
